Organism: Homo sapiens
Source: Harmonizome dataset GAD Gene-Disease Associations
Set type: disease
Association: gene-disease associations curated from genetic association studies
Measurement: genetic association by data aggregation from genome-wide association and other genetic association studies

Genes (40):
LTC4S, FADS1, SCGB1A1, FADS2, IL13, CCR2, CCL11, TNF, IL1B, ADRB2, HP, SELP, TCF7, IL9, IL5RA, IL6, GC, LTA, NOS3, VDR, IL1A, CTLA4, CCR3, ICAM1, CSF2,
VEGFA, CCL2, IL4, TGFB1, VCAM1, CCR5, NOS2, C3, SELE, IL4R, C5, TLR4, CXCL12, MS4A2, IL10

Gene set: coronary artery disease; inflammation
disease cluster belonging to disease group cardiovascular (Genetic Association Database)
